OLIG2 (oligodendrocyte transcription factor 2)
Homo sapiens, ChEA3 tissue library, fibroblast

Content: genes co-expressed with the factor in samples of this tissue

Co-expressed genes (300):
BP-2168N6.1, BANF1P4, PRDM13, IMPG1, RP11-295P22.4, EN2, CA8, CA2, ZCCHC12, CDX2, HOXD13, PPP1R14BP2, OR7M1P, NKX2-4, ESX1, STPG2, CD207, RP11-525E9.1, RP3-412A9.15, MCEMP1, RP11-101E19.8, SPINK2, OR7E116P, RP11-385M4.2, E2F6P4,
OFD1P15Y, RP11-25C15.1, RHOXF1P3, SMIM45, RPS2, BARHL2, RP11-857B24.2, HS6ST2, CLK2P1, RP11-343B5.1, HEY1, TUBB4BP7, AGTR2, GPATCH11P1, NKX2-5, PDX1, AMOT, SHISA8, C1QBPP2, CTD-2285G11.1, RP11-1082L8.1, PHB1P18, GPR50, RP11-227H4.1, RP11-632K21.3,
POTEKP, RPL34P33, RP11-38G5.3, GAPDHP29, HPGDS, RPS15AP9, CYCSP48, EEF1A1P24, HMX1, PTP4A1P2, RP11-147K6.2, RP11-44N17.1, RP11-214N15.5, POU4F1, RPL36AP48, KRT8P5, RPS4X, RP11-126D17.1, CTB-85P21.1, RP11-538P18.1, RP11-1029M24.1, OR13E1P, RP11-296A18.5, PKLR, RP11-305L7.5,
GBX1, RP11-30K9.7, AC006445.6, PGAM1P2, AC006116.22, RPL36AP6, AC080002.1, AC099535.4, CTC-507E12.1, CEACAMP7, RP11-767N6.2, RP11-560G2.2, RPSAP28, LBX1, DUSP9, GAPDHP63, RP11-452K20.1, RP11-104D3.2, ARMH2, SPDYC, ALDOAP1, PRKAR1AP1, CLEC4F, RP5-875O13.6, RP11-529A4.12,
GAPDHP44, RP11-313E4.1, RP3-481A17.1, ATP13A5, PGK1P2, RPL7AP7, RP11-272G22.2, RPL17P51, RPL5P28, RP11-543B16.2, RPS7P6, HOXB9, RP3-391O22.3, CTC-260E6.2, RAC1P1, RP11-55K22.2, RPSAP4, RPSAP11, RP11-229A12.2, ANKRD20A4P, NUP62CL, RP11-369G6.2, HMGA1P6, RP11-388B24.4, NCAPGP1,
PKMP4, RP11-359E7.3, TUBB8P6, AHCYP5, EEF1A1P7, RPL7P5, MYL6P2, RP11-25J3.2, RPL39, ACTR3P3, CTC-534B23.1, RADX, CTC-448F2.3, IRS4, OR7E5P, HPRT1P2, CYP4Z1, DUX4L32, RP11-720N19.1, UBBP1, RPL7P26, RP4-580O19.2, RP6-24A23.6, FAHD2B, CA3,
RPS8P6, AC004854.5, AC068137.13, COX6CP10, RP11-252C24.2, NUS1P4, DPP3P1, SUMO1P1, GNAI2P1, RPS4XP21, CNN2P10, RPL12P21, COQ8A, RP11-615I2.3, TBPL2, RP11-631M6.3, CTD-2265D6.2, RP11-204K16.1, AC092106.2, FTH1P5, RP11-8J9.5, RP13-140E4.1, RPS15AP25, CTD-2313D3.1, ALDH5A1,
HAPLN2, CSPG5, SRP72P1, RP4-803A2.1, TUBBP5, CYP4F9P, PSMD8P1, CKMT1B, RPS4XP17, RBM11, RP11-416L21.2, PKP4P1, EEF1A1P17, KRT18P48, AC006116.14, RP11-215P8.1, AC092573.2, VDAC2P2, PRR13P4, AC114755.4, AC138744.2, HOXB13, ZMYND15, HSPB9, RP11-390P2.2,
RP11-28P17.3, RP5-1053E7.3, RRM2P3, VTA1P2, KCNT2, EIF4A1P6, CCT7P2, FLT4, FCF1P6, ZNF768, CTD-2501O3.2, NUP133, RP11-397G5.2, PYGL, CYCSP33, UBE2D3P3, BMP7, BTF3P9, VDAC1P3, FOXC1, PFN1P11, HNRNPA3P3, CTC-398G3.6, HMGB2P1, RP11-764I5.1,
RAB42P1, RP11-536C10.11, YWHAEP5, CDC25A, DPYSL5, RAB6B, RP11-613E4.5, RPS4XP22, RPSAP31, HELT, TRMT2B, PHB1P10, LA16C-60G3.7, SLAIN1, RANP8, RP11-445P17.5, GABARAPL3, MPPED2, CTD-2122P11.1, TCEA1P3, PROK2, ZBTB12BP, RPL39P5, IGLVIVOR22-1, SDC4P,
CYP4F32P, RCC2P4, RP11-752G15.4, RPRD1A, RAB9BP1, MEMO1P3, RP11-307I14.2, OLIG1, CTD-2311A18.1, DUSP15, AP000936.1, GPR27, RP11-447H19.3, EEF1A1P15, ACTG1P17, GJA6P, KRT18P19, MAGEB18, RPS4XP10, HSP90AB3P, COX5BP1, RPS19P1, RNF138, RPL17P20, CH17-140K24.8,
BLOC1S2P1, CBY2, RACK1, TPD52, PNKDP1, SLC44A5, TOP3BP1, SHC1P1, TUBB1P1, ASS1P6, RP11-759L5.2, CCT4P1, RP11-467N20.7, CTD-2538A21.1, PARP1, BEX2, SLC25A5P5, SOCS5P5, TOMM20, POLR3GP2, RHOXF1P1, RHOU, FOXN4, AF131215.1, DDX18P5
